Relations of Homo sapiens STRIP1 in MSigDB transcription factor motif sets, through Pathway Commons

STRIP1 has its expression controlled by AR; ATF3; FOXM1; NF1; STAT5A; STAT6; YY1; ZEB1.